Organism: Homo sapiens
Source: TransmiR v3, ChIP-seq

Level 1: binding at a predicted promoter (1):
hsa-mir-12136

Level 2: binding at a promoter supported by high-throughput data (2):
- hsa-mir-4485
- hsa-mir-4461

Transcription factor: HOXB4 (homeobox B4)
